# 5-Aminosalicylic acid

Organism: Homo sapiens
Source: DSigDB
Evidence: ChEMBL activity

Targets (7):
- HPGD (15-hydroxyprostaglandin dehydrogenase): Potency 11220.2 nM
- CYP3A4 (cytochrome P450 family 3 subfamily A member 4): Potency 39810.7 nM
- CASP1 (caspase 1): Potency 6309.6 nM; Potency 12589.3 nM
- HSD17B10 (hydroxysteroid 17-beta dehydrogenase 10): Potency 15848.9 nM; Potency 10000.0 nM; Potency 31622.8 nM
- EHMT2 (euchromatic histone lysine methyltransferase 2): Potency 3162.3 nM
- CYP2C19 (cytochrome P450 family 2 subfamily C member 19): Potency 5011.9 nM; AC50 5011.87 nM
- RECQL (RecQ like helicase): Potency 7079.5 nM; Potency 3981.1 nM
